Disease: heroin dependence
Species: Danio rerio
Database: Alliance of Genome Resources disease annotations
Description: An opiate dependence that involves the continued use of heroin despite problems related to use of the substance.
Identifier: DOID:9976
Synonyms: heroin abuse; heroin addiction
Parent terms: is a opiate dependence
Evidence codes: IEA electronic annotation

Associated genes (85):
- abat (4-aminobutyrate aminotransferase): implicated via orthology, IEA based on Abat (Rno)
- abcb4 (ATP binding cassette subfamily B member 4): implicated via orthology, IEA based on ABCB1 (Hsa)
- ache (acetylcholinesterase (Yt blood group)): implicated via orthology, IEA based on ACHE (Hsa)
- adra1aa (adrenoceptor alpha 1Aa): implicated via orthology, IEA based on ADRA1A (Hsa)
- adra1ab (adrenoceptor alpha 1Ab): implicated via orthology, IEA based on ADRA1A (Hsa)
- akt1 (AKT serine/threonine kinase 1): implicated via orthology, IEA based on Akt1 (Rno)
- aldh2.1 (aldehyde dehydrogenase 2 family member, tandem duplicate 1): implicated via orthology, IEA based on ALDH2 (Hsa)
- aldh2.2 (aldehyde dehydrogenase 2 family member, tandem duplicate 2): implicated via orthology, IEA based on ALDH2 (Hsa)
- ankk1 (ankyrin repeat and kinase domain containing 1): implicated via orthology, IEA based on ANKK1 (Hsa)
- ap2m1a (adaptor related protein complex 2 subunit mu 1a): marker via orthology, IEA based on Ap2m1 (Rno)
- ap2m1b (adaptor related protein complex 2 subunit mu 1b): marker via orthology, IEA based on Ap2m1 (Rno)
- arrb2a (arrestin, beta 2a): implicated via orthology, IEA based on ARRB2 (Hsa)
- arrb2b (arrestin, beta 2b): implicated via orthology, IEA based on ARRB2 (Hsa)
- atp2b1a (ATPase plasma membrane Ca2+ transporting 1a): marker via orthology, IEA based on Atp2b1 (Rno)
- atp2b1b (ATPase plasma membrane Ca2+ transporting 1b): marker via orthology, IEA based on Atp2b1 (Rno)
- bdnf (brain derived neurotrophic factor): marker via orthology, IEA based on BDNF (Hsa)
- chrm2a (cholinergic receptor, muscarinic 2a): implicated via orthology, IEA based on CHRM2 (Hsa)
- chrm2b (cholinergic receptor, muscarinic 2b): implicated via orthology, IEA based on CHRM2 (Hsa)
- cnr1 (cannabinoid receptor 1): implicated via orthology, IEA based on CNR1 (Hsa)
- comta (catechol-O-methyltransferase a): implicated via orthology, IEA based on COMT (Hsa)
- comtb (catechol-O-methyltransferase b): implicated via orthology, IEA based on COMT (Hsa)
- creb1a (cAMP responsive element binding protein 1a): implicated via orthology, IEA based on CREB1 (Hsa), Creb1 (Rno)
- creb1b (cAMP responsive element binding protein 1b): implicated via orthology, IEA based on CREB1 (Hsa), Creb1 (Rno)
- crhb (corticotropin releasing hormone b): marker via orthology, IEA based on Crh (Rno)
- crhbp (corticotropin releasing hormone binding protein): implicated via orthology, IEA based on CRHBP (Hsa)
- ctnnb1 (catenin beta 1): marker via orthology, IEA based on Ctnnb1 (Rno)
- ctnnb2 (catenin, beta 2): marker via orthology, IEA based on Ctnnb1 (Rno)
- cyp2y3 (cytochrome P450, family 2, subfamily Y, polypeptide 3): implicated via orthology, IEA based on CYP2B6 (Hsa), CYP2C19 (Hsa)
- drd1b (dopamine receptor D1b): marker via orthology, IEA based on Drd1 (Rno)
- drd2a (dopamine receptor D2a): implicated via orthology, IEA based on DRD2 (Hsa) | marker via orthology, IEA based on Drd2 (Rno)
- drd2b (dopamine receptor D2b): implicated via orthology, IEA based on DRD2 (Hsa) | marker via orthology, IEA based on Drd2 (Rno)
- drd4-rs (dopamine receptor D4 related sequence): implicated via orthology, IEA based on DRD4 (Hsa)
- drd4a (dopamine receptor D4a): implicated via orthology, IEA based on DRD4 (Hsa)
- drd4b (dopamine receptor D4b): implicated via orthology, IEA based on DRD4 (Hsa)
- fas (Fas cell surface death receptor): marker via orthology, IEA based on Fas (Rno)
- fkbp5 (FKBP prolyl isomerase 5): implicated via orthology, IEA based on FKBP5 (Hsa)
- gabbr1a (gamma-aminobutyric acid type B receptor subunit 1a): implicated via orthology, IEA based on GABBR1 (Hsa)
- gabbr1b (gamma-aminobutyric acid type B receptor subunit 1b): implicated via orthology, IEA based on GABBR1 (Hsa)
- gabrb3 (gamma-aminobutyric acid type A receptor subunit beta3): implicated via orthology, IEA based on GABRB3 (Hsa)
- gabrg2 (gamma-aminobutyric acid type A receptor subunit gamma2): implicated via orthology, IEA based on GABRG2 (Hsa)
- gad1a (glutamate decarboxylase 1a): implicated via orthology, IEA based on GAD1 (Hsa)
- gad1b (glutamate decarboxylase 1b): implicated via orthology, IEA based on GAD1 (Hsa)
- gad2 (glutamate decarboxylase 2): implicated via orthology, IEA based on GAD2 (Hsa)
- gdnfa (glial cell derived neurotrophic factor a): implicated via orthology, IEA based on GDNF (Hsa)
- gdnfb (glial cell derived neurotrophic factor b): implicated via orthology, IEA based on GDNF (Hsa)
- gria1a (glutamate ionotropic receptor AMPA type subunit 1a): marker via orthology, IEA based on GRIA1 (Hsa), Gria1 (Rno)
- gria1b (glutamate ionotropic receptor AMPA type subunit 1b): marker via orthology, IEA based on GRIA1 (Hsa), Gria1 (Rno)
- gria2a (glutamate ionotropic receptor AMPA type subunit 2a): marker via orthology, IEA based on Gria2 (Rno)
- gria3a (glutamate ionotropic receptor AMPA type subunit 3a): marker via orthology, IEA based on Gria3 (Rno)
- gria3b (glutamate ionotropic receptor AMPA type subunit 3b): marker via orthology, IEA based on Gria3 (Rno)
- grin2aa (glutamate ionotropic receptor NMDA type subunit 2A a): implicated via orthology, IEA based on GRIN2A (Hsa)
- grin2ab (glutamate ionotropic receptor NMDA type subunit 2A b): implicated via orthology, IEA based on GRIN2A (Hsa)
- grin2ba (glutamate ionotropic receptor NMDA type subunit 2B a): marker via orthology, IEA based on Grin2b (Rno)
- grin2bb (glutamate ionotropic receptor NMDA type subunit 2B b): marker via orthology, IEA based on Grin2b (Rno)
- grm2a (glutamate metabotropic receptor 2a): implicated via orthology, IEA based on Grm2 (Rno)
- grm2b (glutamate metabotropic receptor 2b): implicated via orthology, IEA based on Grm2 (Rno)
- grm5a (glutamate metabotropic receptor 5a): implicated via orthology, IEA based on Grm5 (Rno)
- grm5b (glutamate metabotropic receptor 5b): implicated via orthology, IEA based on Grm5 (Rno)
- hcrt (hypocretin neuropeptide precursor): implicated via orthology, IEA based on HCRT (Hsa)
- htr3a (5-hydroxytryptamine receptor 3A): implicated via orthology, IEA based on HTR3A (Hsa)
- il6 (interleukin 6 (interferon, beta 2)): marker via orthology, IEA based on Il6 (Rno)
- kcnj6 (potassium inwardly rectifying channel subfamily J member 6): implicated via orthology, IEA based on KCNJ6 (Hsa)
- ngfa (nerve growth factor a (beta polypeptide)): marker via orthology, IEA based on NGF (Hsa)
- ngfb (nerve growth factor b (beta polypeptide)): marker via orthology, IEA based on NGF (Hsa)
- npy1r (neuropeptide Y receptor Y1): implicated via orthology, IEA based on NPY1R (Hsa)
- nr3c1 (nuclear receptor subfamily 3, group C, member 1 (glucocorticoid receptor)): implicated via orthology, IEA based on NR3C1 (Hsa)
- ntrk2a (neurotrophic tyrosine kinase, receptor, type 2a): implicated via orthology, IEA based on NTRK2 (Hsa)
- ntrk2b (neurotrophic tyrosine kinase, receptor, type 2b): implicated via orthology, IEA based on NTRK2 (Hsa)
- oprd1a (opioid receptor, delta 1a): implicated via orthology, IEA based on OPRD1 (Hsa)
- oprd1b (opioid receptor, delta 1b): implicated via orthology, IEA based on OPRD1 (Hsa)
- oprk1 (opioid receptor, kappa 1): implicated via orthology, IEA based on OPRK1 (Hsa), Oprk1 (Rno)
- oprl1 (opiate receptor-like 1): implicated via orthology, IEA based on OPRL1 (Hsa); IEA based on Oprl1 (Rno)
- oprm1 (opioid receptor, mu 1): implicated via orthology, IEA based on OPRM1 (Hsa)
- pdyn (prodynorphin): implicated via orthology, IEA based on PDYN (Hsa)
- penkb (proenkephalin b): implicated via orthology, IEA based on Penk (Rno)
- pomca (proopiomelanocortin a): marker via orthology, IEA based on Pomc (Rno)
- pomcb (proopiomelanocortin b): marker via orthology, IEA based on Pomc (Rno)
- si:zfos-411a11.2 (si:zfos-411a11.2): implicated via orthology, IEA based on CYP2B6 (Hsa), CYP2C19 (Hsa)
- slc6a3 (solute carrier family 6 member 3): marker via orthology, IEA based on Slc6a3 (Rno)
- th (tyrosine hydroxylase): implicated via orthology, IEA based on TH (Hsa)
- tnfa (tumor necrosis factor a (TNF superfamily, member 2)): marker via orthology, IEA based on Tnf (Rno)
- tph1a (tryptophan hydroxylase 1 (tryptophan 5-monooxygenase) a): implicated via orthology, IEA based on TPH1 (Hsa)
- tph1b (tryptophan hydroxylase 1b): implicated via orthology, IEA based on TPH1 (Hsa)
- tph2 (tryptophan hydroxylase 2 (tryptophan 5-monooxygenase)): implicated via orthology, IEA based on TPH2 (Hsa)
- ttc12 (tetratricopeptide repeat domain 12): implicated via orthology, IEA based on TTC12 (Hsa)
